Organism: Rattus norvegicus
Source: Gene Ontology annotations
Aspect: cellular component
Evidence codes: IEA electronic annotation; NAS non-traceable author statement

Genes annotated directly (4):
- Thbs1: part of, IEA
- Thbs3: part of, IEA
- Thbs4: part of, NAS PMID:10956668
- Thbs2: part of, IEA

GO term: thrombospondin complex
A homotrimeric or homopentameric glycoprotein that functions at the interface of the cell membrane and the extracellular matrix through its interactions with proteins and proteoglycans, such as collagens, integrins and fibronectin, to regulate matrix structure and cellular behaviour.
Identifier: GO:1990341
Parent terms: is a extracellular protein-containing complex; part of non-collagenous component of interstitial matrix
